autosomal dominant nonsyndromic deafness 28
Rattus norvegicus, Alliance of Genome Resources disease annotations

An autosomal dominant nonsyndromic deafness that is characterized by postlingual onset with flat or gently downsloping audioprofiles and has material basis in mutation in the GRHL2 gene on chromosome 8q22.

Identifier: DOID:0110557
Synonyms: autosomal dominant deafness 28; AUTOSOMAL DOMINANT NONSYNDROMIC HEARING LOSS 28; DFNA28
Parent terms: is a autosomal dominant nonsyndromic deafness
Evidence codes: IEA electronic annotation

Associated genes (1):
- Grhl2 (grainyhead-like transcription factor 2): implicated via orthology, IEA based on GRHL2 (Hsa)
